Organism: Gallus gallus
Source: Gene Ontology annotations
Aspect: biological process
Evidence codes: IBA biological aspect of ancestor; IDA direct assay; IEA electronic annotation

Genes annotated directly (5):
- CATH1 (cathelicidin 1): involved in, IDA PMID:24491488
- CIITA (class II major histocompatibility complex transactivator): involved in, IBA
- JAK2 (Janus kinase 2): involved in, IEA
- RFX5 (regulatory factor X5): involved in, IEA
- SIRT1 (sirtuin 1): involved in, IEA

GO term: positive regulation of MHC class II biosynthetic process
Any process that activates or increases the frequency, rate or extent of the chemical reactions and pathways resulting in the formation of MHC class II.
Identifier: GO:0045348
Synonyms: positive regulation of major histocompatibility complex class II biosynthesis; positive regulation of major histocompatibility complex class II biosynthetic process; positive regulation of MHC class II anabolism; positive regulation of MHC class II biosynthesis; positive regulation of MHC class II formation; positive regulation of MHC class II synthesis
Parent terms: is a positive regulation of macromolecule biosynthetic process; is a regulation of MHC class II biosynthetic process
Regulates: positively regulates MHC class II biosynthetic process
